# Choroiditis

Organism: Homo sapiens
Source: Enrichr library Rare Diseases GeneRIF ARCHS4 Predictions
Set type: genes associated with a disease
Resource: https://www.ncbi.nlm.nih.gov/gene/about-generif

Genes (200):
ARRB2, CXCL3, IRAK2, MX2, IL27, RASSF5, ISG20, SOCS1, RELB, DHX58, LCP2, TNF, SIGLEC9, CD68, GPR132, IFI35, EMILIN2, PIM3, CASP5, MAPKAPK2, RUNX3, SPI1, OSCAR, IL1RN, PLAUR,
LILRB4, AOAH, NFKB1, HLA-A, ARHGAP30, TNFRSF14, ARHGAP27, SBNO2, ELL, SOD2, ADORA2A, EHD1, RNF19B, OGFR, PFKFB3, SIRPA, LILRB2, HLA-E, IL10RA, IL15RA, MMP19, CTSZ, PSAP, MAN2B1, LCP1,
BCL3, AKNA, STAT5A, LITAF, NINJ1, SLC15A3, TGFB1, FMNL1, TYROBP, ADGRE5, ADA2, KMO, STAT6, CMPK2, RHOG, TNFRSF1B, CD274, CEBPB, LACTB, WIPF1, NFKBIE, CCR1, MSC, EFHD2, LILRB1,
TOM1, CD53, OAS2, MGAT1, LAPTM5, TAP1, GPR84, IFNGR2, RIN3, LGALS9, MYO1F, HCLS1, SQOR, SECTM1, TLR8, SOCS3, SMAP2, PARP14, LYN, NCF1C, PARP12, HLA-B, CYTH1, PIK3AP1, VAV1,
SLC43A2, ACSL1, IRF5, ARAP1, PILRA, GPSM3, CORO1A, SLAMF7, FCER1G, ICAM1, TCIRG1, IFIH1, LILRA6, SUSD6, VASP, NFKB2, ARHGAP45, LILRB3, RPS6KA1, IRF1, CCRL2, AQP9, SLAMF1, PTGS2, PLEKHO2,
STK40, PPP1R18, GBP2, HCK, TMEM127, PLEK, NLRC5, TYMP, TRIM25, NCF1B, CD40, TNFAIP2, FCGRT, CSF2RB, ZNFX1, THEMIS2, MOB3C, EPSTI1, NIPAL4, IL6R, IRF9, CTSS, TLR2, TNIP3, CCL3L3,
CD4, PRKCD, AMPD3, CYTH4, SPHK1, NCF2, PIK3R5, SERPINB2, MYD88, IL1B, ITGAX, GNAI2, PLEKHO1, ZC3H12A, APOBR, WAS, MYO1G, SRC, ACOD1, IER3, UNC93B1, PTPN6, IFIT3, PML, SIGLEC1,
SLC2A6, ELF4, FGR, MYO9B, LSP1, TNIP1, NOD2, OASL, GRAMD1A, HELZ2, GRN, ADAM8, TRAF1, TNFAIP8, GMIP, CCR5, APOL6, STX11, IRF7, TICAM1, NCF1, C5AR1, HCAR2, ADGRE2, PARP10
